# Golgi membrane

Organism: Dictyostelium discoideum
Source: Gene Ontology annotations
Aspect: cellular component
Evidence codes: IBA biological aspect of ancestor; IDA direct assay; IEA electronic annotation; ISS sequence or structural similarity; TAS traceable author statement

The lipid bilayer surrounding any of the compartments of the Golgi apparatus.

Genes annotated directly (9):
- DDB_G0269602 (hypothetical protein): is active in, IBA | located in, ISS; IEA
- DDB_G0270284 (DOMON domain-containing protein): located in, IDA PMID:35550931; IEA
- DDB_G0277007 (hypothetical protein): is active in, IBA | located in, ISS; IEA
- DDB_G0283271 (DOMON related domain-containing protein): located in, IDA PMID:35550931; IEA
- DDB_G0283855 (hypothetical protein): located in, IDA PMID:25380752
- gol (hypothetical protein): located in, TAS PMID:11229601; IEA
- rab2A (Rab GTPase): is active in, IDA PMID:27240981; IBA
- rabS (Rab GTPase): located in, IDA PMID:27240981
- vps45 (Sec1-like family protein): is active in, IBA | located in, ISS; IEA

Genes annotated directly: located in, IEA (45):
cog1 cog2 cog3 cog6 comA copA copB copB2 copE copZ1 DDB_G0268452 DDB_G0268702 DDB_G0270282 DDB_G0271388 DDB_G0275331 DDB_G0277747 DDB_G0279059 DDB_G0280993 DDB_G0281627 DDB_G0282433 DDB_G0287763 DDB_G0288293 DDB_G0290221 DDB_G0292148 DDB_G0292610
DDB_G0293086 fut9 gnt10 gnt11 gnt3 gnt4 gnt9 golt1 grlJ grpA mbtps1 psenA psenB scdA sec23 sec24 syn16A syn16B tmem167 ykt6

Genes annotated directly: located in, ISS; IEA (7):
cog4 cog5 cog7 DDB_G0287509 sac1 trappc4 yipf6

Genes annotated directly: is active in, IBA | located in, IEA (11):
copG, DDB_G0268754, DDB_G0269368, DDB_G0269942, DDB_G0275061, DDB_G0278709, DDB_G0283831, DDB_G0284391, DDB_G0284393, DDB_G0284395, DDB_G0292918

Genes annotated directly: is active in, IBA (25):
- rer1 (hypothetical protein)
- rabQ (Rab GTPase)
- DDB_G0278631 (DUF250 family protein)
- DDB_G0278979 (hypothetical protein)
- DDB_G0293444 (hypothetical protein)
- DDB_G0269600 (hypothetical protein)
- DDB_G0292320 (UNC-50 family protein)
- DDB_G0276625 (hypothetical protein)
- DDB_G0291374 (transmembrane protein)
- DDB_G0288929 (hypothetical protein)
- syn5 (t-SNARE family protein)
- ftcd (hypothetical protein)
- DDB_G0285839 (hypothetical protein)
- DDB_G0286703 (hypothetical protein)
- DDB_G0276319 (hypothetical protein)
- scfd1 (Sec1-like family protein)
- pmpA (hypothetical protein)
- rab2B (Rab GTPase)
- DDB_G0283011 (hypothetical protein)
- DDB_G0304561 (transmembrane protein)
- syn7B (hypothetical protein)
- DG1122 (E set domain-containing protein)
- DDB_G0287319 (hypothetical protein)
- DDB_G0279731 (hypothetical protein)
- DDB_G0271968 (hypothetical protein)

Identifier: GO:0000139
Synonyms: Golgi apparatus membrane
Parent terms: is a bounding membrane of organelle; part of Golgi apparatus
